integrin complex (GO:0008305)
Rattus norvegicus, miEAA, GO Annotations indirect mature

microRNAs (4):
- rno-miR-124-3p
- rno-miR-29a-3p
- rno-miR-29b-3p
- rno-miR-9a-5p
